# endothelin B receptor binding

Organism: Sus scrofa
Source: Gene Ontology annotations
Aspect: molecular function
Evidence codes: IBA biological aspect of ancestor; IEA electronic annotation

Binding to an endothelin B receptor.

Genes annotated directly (3):
- EDN1 (endothelin 1): enables, IBA; IEA
- EDN2 (endothelin 2): enables, IBA; IEA
- EDN3 (endothelin 3): enables, IBA

Identifier: GO:0031708
Parent terms: is a bombesin receptor binding
